GO term: GTP cyclohydrolase I regulator activity
Species: Gallus gallus
Database: Gene Ontology annotations
Description: Binds to and modulates the activity of GTP cyclohydrolase I. GTP cyclohydrolase I activity catalyzes the reaction: GTP + 2 H2O = formate + 2-amino-4-hydroxy-6-(erythro-1,2,3-trihydroxypropyl)-dihydropteridine triphosphate.
Identifier: GO:0060308
Parent terms: is a enzyme regulator activity
Aspect: molecular function
Evidence codes: IBA biological aspect of ancestor

Genes annotated directly (1):
- GCHFR (GTP cyclohydrolase I feedback regulator): enables, IBA
